Organism: Mus musculus
Source: TFLink, small-scale evidence

Targets (3):
- Mmp3 (matrix metallopeptidase 3): inferred by curator [TRRUST]; PMID 29087512, 25359725
- Slc1a4 (solute carrier family 1 (glutamate/neutral amino acid transporter), member 4): inferred by curator [TRRUST]; PMID 29087512, 17617614
- Gcm1 (glial cells missing homolog 1): inferred by curator [TRRUST]; PMID 22828627, 29087512

Transcription factor: Creb3l1 (cAMP responsive element binding protein 3-like 1)
